# localization within membrane

Organism: Homo sapiens
Source: Harmonizome dataset GO Biological Process Annotations
Set type: biological process
Association: gene-biological process associations from curated gene annotations
Measurement: association by literature curation

Any process in which a substance or cellular entity, such as a protein complex or organelle, is transported to, and/or maintained in, a specific location within a membrane. (Gene Ontology, GO_0051668)

Genes (17):
MYO18A, PRKCI, CD2, DOCK2, CDH13, NDC1, RALA, VAPA, SNX3, VAPB, GOLPH3, CNIH2, RAC1, TMED10, TBC1D20, MAL, RAB1A

Link: http://amigo.geneontology.org/amigo/term/GO:0051668
